Relations of Homo sapiens LGALS3BP in MSigDB transcription factor motif sets, through Pathway Commons

LGALS3BP has its expression controlled by IRF7; TCF3.